microRNA: hsa-miR-522-5p
Species: Homo sapiens
Database: ENCORI (starBase), predicted sites supported by Argonaute CLIP-seq

Targets (303):
AXL, IP6K2, TMEM248, MANEA, ATP2A2, KIAA0408, CCNL1, SELENOI, RPRD2, CDK6, PGK1, GTF3C4, NHLRC2, CREB1, RAB14, WASL, NXPE3, AHR, ZFP36L1, DDHD2, SOCS6, RIOK1, PDHX, H3-3B, PUM2,
LIFR, YPEL5, SLC25A40, OCIAD1, ASB13, MAPK8, MRPL42, MMUT, C1QTNF6, ZNF367, SLC16A1, USP8, TEAD1, RASSF3, ELL2, TERF2IP, C1QBP, NUCKS1, MBNL3, BEND4, SACS, CALCRL, HSDL1, LPGAT1, IL6ST,
TJAP1, ATP11C, ZNF791, HECTD4, CREBRF, OCRL, RC3H1, TNFRSF10B, PRKAB2, ZNF275, REG1B, RNF111, PCDHGC3, ANLN, NFIB, ERC1, RRM2B, ITSN1, THBS1, BATF3, ZMAT3, NCAPG2, PSMD12, WAPL, TFRC,
CCNG1, ZBTB34, NAB1, RHOT1, TMEM167A, HOXB3, TIMM10B, SHANK2, GNAQ, CD44, CDC5L, LMTK2, SSR3, CNTNAP1, DDX21, WNK1, CD9, SOX5, FSAF1, GOLGB1, NRCAM, RRP15, SLC31A1, BRWD3, SLC39A6,
PAICS, SPCS3, TRIM47, MTHFR, GOLPH3, TBC1D2B, CASP2, GTF2A1, MYO6, ECHDC1, TMEM170B, TMEM127, PBDC1, DKK1, CLK4, ADAM9, RBM27, CCDC6, ADAMTS12, PTDSS1, SEPTIN2, HNRNPR, RHOBTB3, ADD3, HDIP1,
CCDC43, ZNF217, PAPPA, GMFB, BPNT2, LRRC58, UNC13B, SH3PXD2A, LCP1, MME, SLC39A10, ITGAV, PPP4R3A, PAFAH1B1, SESN2, EPB41, ZCCHC10, RUNX1, CLCN5, SMAD5, ZNF37A, WDR76, AMD1, G3BP1, AEN,
SIX1, ETV5, CELF2, TSLIG2, RSL24D1, NAT10, PROX1, TPD52, FSD1L, CALD1, ESM1, MN1, AL096711.2, NRAS, AFF4, CRIPT, TAF11, PRRC2C, LCOR, SLC25A33, PHF6, GRPEL2, TTLL7, MEF2D, MTAP,
PRKAR1A, CBX3, YIPF5, PRKAA2, RERE, ETNK1, TRAF6, AVL9, PPP6R3, PEX5L, KLF10, NFKBIZ, ZNF451, CALM1, VMA21, CYP51A1, RNF40, FEZ2, SNN, KCNH8, TMX3, RCAN2, HMOX1, DTX3L, PIK3AP1,
EGLN3, PGM2L1, ACSL4, INPP5F, PRKAR2B, RORA, SEC14L1, UBE2J1, ELK3, TRAK1, M6PR, PANK3, PAN3, CHERP, RDH10, SDC4, LRATD2, MKLN1, DSG2, CBX1, SHOC2, YAP1, BCL2L2, ERLIN2, HNRNPC,
NPR3, ZNF587, SERP1, PTPN4, HIPK2, SSX2IP, STARD4, ZBTB10, ACSL6, TCF4, CACYBP, NUDT16, MMP1, ZNF516, SCOC, ZNF652, CELF1, TMCO1, SMC4, PDZD8, EIF2AK1, TRIM2, SLC26A2, PLEKHA3, SDHAF2,
EEF1E1, NFE2L1, SNX1, QKI, THBD, PID1, STAU2, RSPRY1, ACP1, MAP2, RNF14, GPAM, ZNF592, ATL3, ARHGAP5, SAV1, PI15, EPB41L5, PPP4R3B, RABEP1, HIPK3, ATG14, DTL, PGM3, CBX4,
RHOA, JMJD1C, LPP, ONECUT2, TMEM123, ARFGEF3, NCOA4, VKORC1L1, MMP16, CAB39, TANC2, CLEC17A, LAMC1, RND3, WDFY3, ZNF223, CUL3, SNX27, SAPCD2, PIGM, EFNB2, ZSWIM6, RNF182, SRSF5, PMEPA1,
PDLIM5, ZRANB1, ARL2BP
